Set: Taenia tecta, ventral part, layer 2
Species: Mus musculus
Database: Enrichr library Allen Brain Atlas
Set type: genes expressed above or below the brain average in a brain structure
Resource: http://www.brain-map.org/

Up-regulated or higher (301):
Abcg2 Actl6a Adamts18 Adgrg7 Afm Agbl3 Prg3 Aldh3a1 Ankrd1 Ankrd28 Ankrd34a Ap1m2 Aqp8 Arid3b Arl13a Armc8 Arsj Asb7 Atpaf2 Baiap2l2 Bard1 Bbs10 C16ORF95 C17ORF58 C19ORF24
C1d Camk2d Casr Ccdc8 Ccl11 Ccl5 Ccnj Cct6b Cdh16 Cdhr1 Cebpe Cfap68 Chaf1b Chd1l Chmp1b Cimap1c Clec1a Clec7a Cngb3 Cnih2 Col4a2 Col5a2 Cox15 Cpa6 Cpne3
Cradd Crisp2 Csn2 Cxcl2 CXORF56 Dedd Derl3 Dicer1 Dnajb9 Dntt Dpp4 Dpys Dusp2 Dyrk1a Efna4 Ehmt1 Emp1 Entpd8 Epor Fabp4 Fam13c Fam3c Fastkd5 Fbln2 Fcrla
Fezf1 Fgf23 Fgfbp1 Filip1 Fth1 Ftmt Ftsj3 Fuca2 Fzd10 Gabrr1 Galc Galns Galnt4 Gas2l1 Gdf15 Gdpd3 Gfer Gjb4 Gkn1 Gng4 Gnpda2 Golga4 Gpat2 Gpr35 Gpr65
Gprc5a Gstcd Gtf2h1 Guf1 Hadh Heatr1 Hes1 Hoxa10 Hsd11b1 Htr2a Hus1 Igdcc3 Igsf1 Il1rl2 Il5 Inhba Ipo13 Irag2 Ism1 Itga2b Kank3 Kbtbd12 Kctd19 Kctd20 Kif26a
Klhl29 Krt14 Krt15 Kti12 Lama4 Lgr6 Lipt1 Lonrf3 Lrrc63 LTO1 Ly9 Lypd3 Lypd4 Lyzl1 Map2k2 Map3k10 Map3k11 Marveld1 Mas1 Mbtps2 Mcph1 Mettl5 Mmp21 Mrm2 Ms4a3
Mtap Myo1g Naglu Ndst4 Nectin1 Nfatc2ip Nfkb1 Nlrp9b Npc1l1 Nr0b1 Nr0b2 Nsun6 Nudt16 Or10a2 Or10w1 Or1b1 OR1I1 OR1L6 Or1q1 Ormdl1 Otx1 Papss1 Pcdhb5 Pck1 Pcmtd1
Pdcd5 Pde4b Pdgfc Pglyrp3 Phf13 Pik3c2a Pik3c2g Pkdrej Plac8l1 Plekha2 Plxna3 Pola1 Pon3 Ppara Ppil1 Prap1 Prdm4 Prpf3 Prph2 Prr15l Prrt4 Psma8 Pstpip1 Ptpn1 Ptprg
Qtgal Rab22a Rab39b Rab44 Rala Rapgef6 Rapsn Rarb Rasa2 Rasl10a Retn Rhag Rnf183 Rpp40 Rtl3 Sall1 Sap18 Sec61a2 Sec61b Serpina12 Setbp1 Sh3tc1 Sigirr Siglec1 Sim1
Siral2 Six1 Slc13a1 Slc13a2 Slc13a5 Slc22a14 Slc25a21 Slc30a10 Slc37a1 Slc5a11 Slc60a1 Slc67a2 Slc6a13 Slc6a6 Slfnl1 Snapc2 Snta1 Socs3 Spata22 Srd5a1 STRA13 Styxl2 Surf4 Syde2 Sytl4
Tacc3 Tatdn3 Tbc1d10c Tbc1d14 Tbc1d8b Tbx2 Tcf15 Tcf21 Tcf3 Tead4 Tex22 Tfpi2 Thap7 Tmc1 Tmeff1 Tmem161b Tmem181a Tmem240 Tmem40 Tmprss11f Tnfaip2 Tnfrsf13c Tor1a Tra2b Traf1
Trat1 Trhr Trps1 Tshr Tslp Tubgcp4 Uba7 Ube2g2 Ugt2a1 Usp21 Usp37 Vav1 Vsig2 Wbp2nl Wnt2 Wnt5b Wnt7b Xpc Ypel1 Zfp786 Zfp90 Zfr Zic5 Zkscan5 ZNF189
ZNF729

Down-regulated or lower (300):
A1bg, Abcb4, Abcc2, Abcg8, Acadl, Acox2, Acsm5, Adap2, Adipor2, Adsl, Agrp, Agtr2, Aifm2, Akap12, Aldoc, Alkbh2, Als2cl, Amtn, Amy2b, Angptl1, Angptl6, Ankrd24, Ankrd55, Anks1, Apaf1,
Arhgef40, Arl6ip4, Arsk, Artn, Asb1, Atic, Atmin, Atp2c1, Banf2, Bcl2l14, Birc7, Btbd2, C12ORF66, C17ORF67, C2cd3, C2cd4a, C4ORF19, Cables1, Cbln1, Cby3, Ccdc82, Cd55, Cdh20, Cdh22, Cdnf,
Cenpw, Cep55, Cfap100, Cfap57, Cfh, Chchd7, Chpf, Chrna1, Chst3, Chst8, Clasp1, Clcn6, Cldn14, Col15a1, Cript, Crot, Cxcr6, Cyp39a1, CYP4A22, Cytl1, Dbp, Dcps, Dek, Dennd1b, Dnaaf10,
Dnajc12, Dolk, Dppa5a, Dtl, Dtx3l, Eaf1, Eci1, Eci2, Elovl1, Elovl2, Emb, Epha1, Ephb2, Esyt1, Etfrf1, Evx2, F2r, Fam107b, Fam149a, Fam167b, Fam89a, Fan1, Fcrl1, Fggy, Fntb,
Foxj1, Frmpd1, Fzd9, Ganc, Gcgr, Glb1, Glt8d1, Gpc5, Gpld1, Grb10, Gtf2a1l, Guca2a, Hal, Hectd3, Herc6, Hipk4, Hmgcll1, Hoxd3, Hsd11b2, Hus1b, Ifitm5, Ift70b, Il10ra, Il12a, Il12b,
Il20, Il6st, Il7r, Il9r, Inpp5d, Inpp5e, Itpr2, Itprid1, Itprip, Kcng4, Kcnj12, Kctd18, KIAA1024L, Klhdc10, Klrd1, Kremen2, Krt18, Laptm5, Lepr, Loxl2, Lrguk, Lsamp, Lsm5, Ltbp3, Ly75,
Map3k15, Map3k6, Met, Mex3a, Mid1ip1, Mlx, Mme, Mrgprf, Mrgprx2, Mrm1, Mylk3, Myo6, Naa50, Nek3, Nfic, Nhej1, Nqo2, Nrn1l, Nudt12, Nudt5, Numa1, Nxt2, Ofd1, Ogg1, Opn4,
Optn, Otx2, P2rx4, Pard3b, Pard6a, Pcdh7, Pdcd2, Pdilt, Pepd, Pfkfb1, Pgm3, Pgp, Pirb, Pitx2, Pkib, Pklr, Pkp2, Plcb4, Plcd1, Plcxd2, Pmel, Pnpla7, Pofut1, Poglut1, Pola2,
Poli, Pram1, Pramel13, Prr5l, Prss36, Psd4, Ptchd3, Ptpmt1, Pttg1, R3hdml, Rab8a, Rab9b, Rarres1, Rbms3, Rcbtb1, Rdm1, Rgs10, Rgs17, Rimklb, Rassf4, Rnase6, Rpgrip1l, Rpl27, Rtel1, Samd11,
Satl1, Saxo6, Scel, SERHL2, Sftpd, Sfxn4, Sh2b2, Slain1, Slc10a6, Slc11a1, Slc16a1, Slc17a3, Slc17a6, Slc22a5, Slc24a1, Nat2, Slc7a10, Smc2, Sncg, Sntn, Sp1, Spa17, Sparc, Spats2l, Spg7,
Sstr5, St8sia6, Stag3, Stard10, Syce3, Taf1c, Taf4b, Taok2, Tcea1, TCTE3, Terf2ip, Tgif1, Timp4, Tiparp, Tlr3, Tmc3, Tmed1, Tmem120a, Tmem134, Tmem167, Tmem177, Tns2, Trappc3, Trim17, Trim72,
Triobp, Trpa1, Tsc22d4, Txndc8, Tyw1, Ucp3, Ugdh, UGT1A4, Ugt2a2, Unc119b, Unc5cl, Uncx, Urb2, UTP14C, Vav2, Washc3, Wdr59, Wdr64, Wdr89, Yipf7, Zcchc2, Zfp326, Zfp512, Zhx3, Znhit6
